Organism: Caenorhabditis elegans
Source: Alliance of Genome Resources curated wild-type expression

Genes expressed here (30):
- arl-13 (ADP-ribosylation factor-like protein 13B): (Nematoda Life Stage, in situ reporter) PMID:15314642
- arl-6 (ADP-ribosylation factor-like protein 6): (Nematoda Life Stage, in situ reporter) PMID:15314642
- atp-2 (ATP synthase subunit beta, mitochondrial): (Nematoda Life Stage, in situ reporter) PMID:15563610
- bbs-1 (BBSome complex member BBS1): (Nematoda Life Stage, in situ reporter) PMID:14520415
- bbs-2 (BBSome complex member bbs-2): (Nematoda Life Stage, in situ reporter) PMID:14520415
- bbs-5 (BBSome complex member bbs-5): (Nematoda Life Stage, in situ reporter) PMID:15137946
- bbs-8 (Tetratricopeptide repeat protein 8): (Nematoda Life Stage, in situ reporter) PMID:14520415
- che-13 (Intraflagellar transport protein che-13): (Nematoda Life Stage, in situ reporter) PMID:12651157
- che-2 (WD_REPEATS_REGION domain-containing protein): (Nematoda Life Stage, in situ reporter) PMID:10518500
- cwp-5 (Coexpressed With Polycystins): (Nematoda Life Stage, in situ reporter) PMID:20223935
- eat-20 (Abnormal pharyngeal pumping eat-20): (Nematoda Life Stage, immunohistochemistry) PMID:10655217
- flp-17 (FMRF-Like Peptide): (Nematoda Life Stage, in situ reporter) PMID:15081363
- flp-5 (GAKFIRF-amide): (Nematoda Life Stage, in situ reporter) PMID:15081363
- ida-1 (Receptor-type tyrosine-protein phosphatase-like ida-1): (Nematoda Life Stage, in situ reporter) PMID:11086294
- ins-2 (putative insulin-like peptide beta-type 2): (Nematoda Life Stage, in situ reporter) PMID:11274053
- klp-6 (Kinesin-like protein): (Nematoda Life Stage, in situ reporter) PMID:15753033
- ldb-1 (LIM domain-binding protein 1;LIM interaction domain-containing protein): (Nematoda Life Stage, in situ reporter) PMID:10993673
- lov-1 (Location of vulva defective 1): (Nematoda Life Stage, in situ reporter) PMID:10517638; (Nematoda Life Stage, in situ reporter) PMID:15563610
- mab-20 (Semaphorin-2A): (Nematoda Life Stage, in situ reporter) PMID:10648234
- mab-3 (Protein male abnormal 3): (Nematoda Life Stage, in situ reporter) PMID:11003845
- mec-6 (Mechanosensory abnormality protein 6): (Nematoda Life Stage, in situ reporter) PMID:12478294
- nphp-1 (Nephrocystin-1-like protein): (Nematoda Life Stage, in situ reporter) PMID:15817158
- nphp-4 (uncharacterized protein): (Nematoda Life Stage, in situ reporter) PMID:15817158
- osm-12 (BBSome complex member bbs-7): (Nematoda Life Stage, in situ reporter) PMID:14520415
- osm-5 (Intraflagellar transport protein 88 homolog): (Nematoda Life Stage, in situ reporter) PMID:11290289; (Nematoda Life Stage, immunohistochemistry) PMID:11290289
- osm-9 (Ion transport domain-containing protein): (Nematoda Life Stage, in situ reporter) PMID:18037411
- pkd-2 (Polycystin-2): (Nematoda Life Stage, in situ reporter) PMID:11553327; (Nematoda Life Stage, in situ reporter) PMID:16943275; 5 more
- sop-3 (Mediator complex subunit 1;Mediator of RNA polymerase II transcription subunit 1.1): (Nematoda Life Stage, in situ reporter) PMID:11171401
- stam-1 (Signal transducing adapter molecule 1): (Nematoda Life Stage, in situ reporter) PMID:17581863
- unc-130 (Forkhead box protein unc-130): (Nematoda Life Stage, in situ reporter) PMID:11018016

Structure: R1BR
Post-embryonic cell of pedigree V5R.pppppapa, male sensory rays, neuron, darkly staining tip, open to outside.
Identifier: WBbt:0004046
Synonyms: V5R.pppppapa
Parent terms: is a post-embryonic cell; is a R1B; part of ray 1 right
